Organism: Homo sapiens
Source: miEAA, GO Annotations indirect mature

microRNAs (33):
hsa-miR-378h hsa-miR-8081 hsa-miR-378i hsa-miR-378d hsa-miR-378b hsa-miR-106b-5p hsa-miR-1-3p hsa-miR-26b-5p hsa-miR-378c hsa-miR-573 hsa-miR-4729 hsa-miR-378e hsa-miR-422a hsa-miR-378a-3p hsa-miR-519b-3p hsa-miR-17-5p hsa-miR-149-5p hsa-miR-615-3p hsa-let-7b-5p hsa-miR-616-3p hsa-miR-298 hsa-miR-513b-3p hsa-miR-6869-5p hsa-miR-4795-5p hsa-miR-4775
hsa-miR-3616-5p hsa-miR-378f hsa-miR-34a-5p hsa-miR-4638-3p hsa-miR-1324 hsa-miR-519c-3p hsa-miR-519a-3p hsa-miR-5696

microRNA set: dTTP catabolic process (GO:0046076)
